ZHX2 (zinc fingers and homeoboxes 2)
Homo sapiens, ChEA3 tissue library, hematopoietic

Content: genes co-expressed with the factor in samples of this tissue

Co-expressed genes (299):
MTCO2P27, PAX5, FOXO6, TCF3, RP11-611O2.2, TCL1A, NENFP2, NIBAN3, BACH2, AEBP1, PTTG2, CD72, IGHM, HNRNPH3P1, RCSD1, CD19, NUDT19P4, SYVN1, FAM53B, HIP1R, PRB1, RP11-215G15.4, BCL7A, PITPNM2, CD79A,
OR52B5P, LCN8, NBEAP1, SEC63P1, GTF2F2P1, LOC440461, TCF19, AC131097.4, CD22, TTC7A, DGKD, ASH2LP1, CXCR4, PRKCG, RP11-58H15.3, RASAL1, RP11-294C11.5, DTX1, KREMEN2, SIT1, WASF1, LEF1, NTN3, MLXIP, KLHL14,
RP11-323I14__A.1, CDC42P5, RAG1, ATP2A3, MYO18A, GGA3, FAM25G, UHRF1, CBLIF, CHST15, SBF1, RP11-252P18.1, AHDC1, TRABD, EBF1, PAIP1P1, CCDC102A, IKZF1, TRAJ7, UTS2R, GCSAM, TRAJ1, FSCN2, TRAJ2, IGKV2OR2-10,
RP11-927P21.8, CALML6, PLEKHA2, ABCA7, SEPTIN9, CTC-436K13.4, RP11-374M1.11, CTD-2192J16.17, INTS1, RABEP2, TRAJ14, TP53I13, AC104650.1, TRAJ3, CARD11, NSUN6, LAMA5, PLXNB1, CIITA, RUBCNL, PIK3C2B, SEMA6C, AFF3, UBASH3B, NAV1,
PIK3CD, IGHV5-78, TRAJ4, N4BP3, CYFIP2, TRAJ5, RASGRP2, SNRPGP18, TBC1D10C, PFN1P4, IGHV3-79, RP11-831F12.4, TLR9, GLDC, PFKL, RASGEF1C, USP9YP34, BTG2, LARGE2, SPPL2B, IGHV3-30-2, LRRC14B, CDC42BPG, PTMA, TRAJ29,
TRAJ26, TRAJ24, CLEC2D, BCR, MTMR7, TRAJ18, ZFP36L1, IKZF3, IQSEC1, H1-7, TRAJ39, CICP22, MAPKBP1, DEPP1, RAPGEF1, LHCGR, TRAJ17, VAT1L, SLC44A2, CABLES2, CH507-9B2.2, CDC25B, GOLM2P1, BLK, POU2AF1,
NEIL1, FCRL1, NUMA1, H1-9P, TNK2, GRAMD4, TRAJ51, ARHGAP17, KIF12, TTN, TRAJ21, RP11-12J10.3, IGLJ6, RP11-463C14.1, CTD-2620I22.2, IGHJ3P, AUTS2, VPREB3, SLC25A47P1, IKZF2, ARHGEF18, CREB1, DPEP1, ZBTB18, ICOSLG,
DNTT, SELENOO, ZNF608, NXF5, AKAP12, IQSEC3P1, MME, SRRM2, RAG2, IGHVII-78-1, TRAJ13, CCDC187, RP11-40A7.2, GS1-531I17.2, PCDH9, TEP1, ZNF296, CTB-70D19.1, IGKV2D-14, GTF2IP6, SPTBN5, VN1R93P, TLE5, GRAP, MEF2A,
TOP2B, FMNL3, C1QTNF8, UTRN, SKOR1, FBRSL1, SETP21, BAHCC1, SPIB, OTP, CARMIL2, HCFC1, UGT3A2, SLC7A3, PBXIP1, NOP53, VPREB1, ARHGAP33, IGLJ1, PFN1P8, RP5-1173I20.1, RP11-631M21.7, TRAJ9, IGHV3-33-2, GUSBP12,
HNRNPUL2, IZUMO4, GPR152, RP1-57E3.1, AC079150.2, GRID2IP, RP4-753D5.3, ABCB4, RP11-468N14.11, HMGB1, SLFN5, EZR, MPRIP, GTF2IP2, GRAPL, LRIG1, CDH24, TSBP1, CFAP73, KMT2D, MZB1, SPTBN1, IGHJ1P, FPGS, FCMR,
TRAJ52, REPIN1, ARPP21, LIN54, MAPK8IP3, LIMD2, SMARCA4, OPRL1, MAFA, SYNE3, DOK3, ORMDL3, IGLL1, AP000435.3, MTMR1, IQCN, ZMIZ2, TRAF4, TRAJ10, MLN, GPSM1, EWSR1, CRAMP1, RPL23AP63, GDI2P2,
ENTPD8, GAB1, AKR1C6P, DDX42, BLNK, CD38, KYNUP3, PIK3AP1, RP11-12A20.4, DLG3, HRK, HMCES, TMEM200A, ZNF428, FCRLA, ZNF423, TRAJ57, UHRF2, AMN, MSI2, BUB3, CCSAP, CYTH1, TRAJ38
